GO term: exoribonuclease II activity
Species: Escherichia coli K-12
Database: Gene Ontology annotations
Description: Catalysis of the reaction: RNA + H2O = 5'-phosphomononucleotides. Cleaves RNA in the 3' to 5' direction.
Identifier: GO:0008859
Synonyms: RNase II activity
Parent terms: is a 3'-5'-RNA exonuclease activity
Aspect: molecular function
Evidence codes: IEA electronic annotation

Genes annotated directly (2):
- rnb (RNase II): enables, IEA
- rnr (RNase R): enables, IEA
